# telethonin binding

Organism: Rattus norvegicus
Source: Gene Ontology annotations
Aspect: molecular function
Evidence codes: IEA electronic annotation; ISO sequence orthology

Binding to telethonin, a protein found in the Z disc of striated muscle and which is a substrate of the titin kinase.

Genes annotated directly (5):
- Ttn (titin): enables, ISO
- Bmp10 (bone morphogenetic protein 10): enables, IEA; ISO
- Kcne1 (potassium voltage-gated channel subfamily E regulatory subunit 1): enables, ISO
- Csrp3 (cysteine and glycine rich protein 3): enables, ISO
- Myoz2 (myozenin 2): enables, IEA; ISO

Identifier: GO:0031433
Parent terms: is a cytoskeletal protein binding
